Gene list: negative regulation of cell communication (GO:0010648)
Species: Caenorhabditis elegans
Database: WormEnrichr library GO Biological Process 2018
Set type: genes annotated to a Gene Ontology biological process

Genes (31):
B0252.1 cam-1 daf-2 egl-15 F09A5.2 F09G2.1 F11E6.8 F59F5.3 flor-1 kin-15 kin-16 kin-23 kin-30 kin-36 kin-9 let-23 lin-18 lin-52 old-1 old-2 R09D1.12 R09D1.13 scd-2 svh-2 vab-1
ver-1 ver-3 ver-4 W03A5.1 W04G5.10 Y50D4B.6
